# aspartate biosynthesis

Organism: Mus musculus
Source: MouseCyc, ConsensusPathDB

Genes (2):
- Got2 (glutamatic-oxaloacetic transaminase 2, mitochondrial)
- Pcx (pyruvate carboxylase)
